# LINC02550

Organism: Homo sapiens
Source: Enrichr library lncHUB lncRNA Co-Expression
Set type: genes whose expression correlates most with the named gene across public RNA-seq samples
Resource: https://amp.pharm.mssm.edu/lnchub/

Genes (100):
- TP53TG3F (TP53 target 3 family member F)
- EFEMP2 (EGF-like fibulin extracellular matrix protein 2)
- ZNF362 (zinc finger protein 362)
- PKNOX2 (PBX/knotted 1 homeobox 2)
- MMP23B (matrix metallopeptidase 23B)
- MFAP2 (microfibril associated protein 2)
- RPS25 (ribosomal protein S25)
- PRR3 (proline rich 3)
- EMILIN1 (elastin microfibril interfacer 1)
- ARL2-SNX15 (ARL2-SNX15 readthrough (NMD candidate))
- THAP8 (THAP domain containing 8)
- TP53TG3E (TP53 target 3 family member E)
- TAF10 (TATA-box binding protein associated factor 10)
- CHST14 (carbohydrate sulfotransferase 14)
- UBL7 (ubiquitin like 7)
- FAM89B (family with sequence similarity 89 member B)
- GPX7 (glutathione peroxidase 7)
- ZFPL1 (zinc finger protein like 1)
- NTF3 (neurotrophin 3)
- GAS1 (growth arrest specific 1)
- SMIM10 (small integral membrane protein 10)
- HTRA2 (HtrA serine peptidase 2)
- SOX12 (SRY-box transcription factor 12)
- RAB3IL1 (RAB3A interacting protein like 1)
- ZNF581 (zinc finger protein 581)
- MYL6B (myosin light chain 6B)
- C1GALT1C1L (C1GALT1 specific chaperone 1 like)
- TP53TG3D (TP53 target 3D)
- SCARF2 (scavenger receptor class F member 2)
- TP53TG3B (TP53 target 3B)
- RPS10 (ribosomal protein S10)
- LRMDA (leucine rich melanocyte differentiation associated)
- RPS10-NUDT3 (RPS10-NUDT3 readthrough)
- FZD2 (frizzled class receptor 2)
- P3H1 (prolyl 3-hydroxylase 1)
- SYDE1 (synapse defective Rho GTPase activating protein 1)
- TTC9C (tetratricopeptide repeat domain 9C)
- TMEM223 (transmembrane protein 223)
- SSBP4 (single stranded DNA binding protein 4)
- PTRHD1 (peptidyl-tRNA hydrolase domain containing 1)
- VEGFB (vascular endothelial growth factor B)
- RPS17 (ribosomal protein S17)
- WTIP (WT1 interacting protein)
- NELFE (negative elongation factor complex member E)
- ARL2 (ARF like GTPase 2)
- FIBP (FGF1 intracellular binding protein)
- LIN37 (lin-37 DREAM MuvB core complex component)
- ZNF580 (zinc finger protein 580)
- NBDY (negative regulator of P-body association)
- NCKAP5L (NCK associated protein 5 like)
- TP53TG3C (TP53 target 3C)
- LRRN4CL (LRRN4 C-terminal like)
- FNDC10 (fibronectin type III domain containing 10)
- AGBL5 (AGBL carboxypeptidase 5)
- USE1 (unconventional SNARE in the ER 1)
- GPX8 (glutathione peroxidase 8 (putative))
- MPV17 (mitochondrial inner membrane protein MPV17)
- CCDC102A (coiled-coil domain containing 102A)
- ZNF691 (zinc finger protein 691)
- BANF1 (barrier to autointegration nuclear assembly factor 1)
- ZNF358 (zinc finger protein 358)
- ISYNA1 (inositol-3-phosphate synthase 1)
- LSM2 (LSM2 homolog, U6 small nuclear RNA and mRNA degradation associated)
- SDHAF2 (succinate dehydrogenase complex assembly factor 2)
- HIGD2A (HIG1 hypoxia inducible domain family member 2A)
- FHL3 (four and a half LIM domains 3)
- ART5 (ADP-ribosyltransferase 5)
- SVBP (small vasohibin binding protein)
- LYRM4 (LYR motif containing 4)
- TP53TG3 (TP53 target 3)
- GYPC (glycophorin C (Gerbich blood group))
- COMMD6 (COMM domain containing 6)
- ADISSP (adipose secreted signaling protein)
- CCDC8 (coiled-coil domain containing 8 subunit of 3M complex)
- HSPB2 (heat shock protein family B (small) member 2)
- DGUOK (deoxyguanosine kinase)
- ZNRD2 (zinc ribbon domain containing 2)
- GPR161 (G protein-coupled receptor 161)
- OST4 (oligosaccharyltransferase complex subunit 4, non-catalytic)
- GAPDHS (glyceraldehyde-3-phosphate dehydrogenase, spermatogenic)
- TMEM14B (transmembrane protein 14B)
- CRTAP (cartilage associated protein)
- C11orf68 (chromosome 11 open reading frame 68)
- SNHG32 (small nucleolar RNA host gene 32)
- C19orf53 (chromosome 19 open reading frame 53)
- ALX1 (ALX homeobox 1)
- TMEM39B (transmembrane protein 39B)
- HIKESHI (heat shock protein nuclear import factor hikeshi)
- KDM4D (lysine demethylase 4D)
- TMEM258 (transmembrane protein 258)
- RPL37A (ribosomal protein L37a)
- PCIF1 (phosphorylated CTD interacting factor 1)
- MAMSTR (MEF2 activating motif and SAP domain containing transcriptional regulator)
- CATSPERH (catsper channel auxiliary subunit eta)
- ANKRD53 (ankyrin repeat domain 53)
- SIX5 (SIX homeobox 5)
- TARBP2 (TARBP2 subunit of RISC loading complex)
- FKBP7 (FKBP prolyl isomerase 7)
- BCL7C (BAF chromatin remodeling complex subunit BCL7C)
- CCIN (calicin)
